# Mouse Motor Cortex-cross-species cluster-Lamp5+ GABAergic Neuron 2

Organism: Mus musculus
Source: Enrichr library Azimuth 2023
Set type: marker genes of a cell type
Resource: https://azimuth.hubmapconsortium.org/

Genes (9):
Asph, Gad2, Unc5d, Fgf13, Htr1f, Grin2a, Rims1, Alk, Lamp5
